Gene set: VIP
Species: Homo sapiens
Database: Harmonizome dataset DGIdb Drug Targets 2026
Description: vasoactive intestinal peptide. The protein encoded by this gene belongs to the glucagon family. It stimulates myocardial contractility, causes vasodilation, increases glycogenolysis, lowers arterial blood pressure and relaxes the smooth muscle of trachea, stomach and gall bladder. The protein also acts as an antimicrobial peptide with antibacterial and antifungal activity. Alternative splicing occurs at this locus and two transcript variants encoding distinct isoforms have been identified. [provided by RefSeq, Nov 2014] (NCBI Entrez Gene Database, 7432)
Link: https://dgidb.org/results?searchType=drug&searchTerms=VIP
Set type: drug
Association: protein-drug associations by data aggregation and curation
Measurement: association by data aggregation

Genes (4):
- SCTR (secretin receptor)
- ADCYAP1R1 (ADCYAP receptor type I)
- VIPR2 (vasoactive intestinal peptide receptor 2)
- VIPR1 (vasoactive intestinal peptide receptor 1)
